# glycogen storage disease i

Organism: Homo sapiens
Source: Harmonizome dataset DISEASES Text-mining Gene-Disease Association Evidence Scores
Set type: disease
Association: gene-disease associations from automated text-mining of biomedical literature
Measurement: association by text-mining

A glycogen storage disease that has_material_basis_in deficiency of the glucose-6-phosphatase enzyme which impairs the ability of the liver to produce free glucose from glycogen and from gluconeogenesis and is characterized by accumulation of glycogen and fat in the liver and kidneys, resulting in hepatomegaly and renomegaly. (Human Disease Ontology, DOID_2749)

Genes (42):
G6PC1, SLC37A4, PHKA2, AGL, GBE1, PYGB, PYGL, GCG, PYGM, PPAT, GABRE, MIR130B, PPA1, PC, HNF1A, IL6ST, G6PC3, RORA, MIR214, LPL, SLC25A13, SLC2A2, INS, GALK1, DLL1,
OGDH, GK, MPV17, SULT2B1, IGF2R, LATS1, CHIT1, SDF4, HAS1, UMOD, GLS, BMPR2, APOB, GAA, HPRT1, PPT1, INSR
